microRNA set: GO0030512 negative regulation of transforming growth factor beta receptor signaling pathway
Species: Mus musculus
Database: miEAA, miRWalk GO mature

microRNAs (33):
- mmu-miR-181a-5p
- mmu-let-7b-5p
- mmu-miR-199a-5p
- mmu-miR-122-5p
- mmu-miR-324-3p
- mmu-miR-29a-3p
- mmu-miR-29b-3p
- mmu-miR-15a-5p
- mmu-miR-34a-5p
- mmu-miR-190a-5p
- mmu-miR-30e-5p
- mmu-miR-495-3p
- mmu-miR-433-3p
- mmu-miR-101a-3p
- mmu-miR-195a-5p
- mmu-miR-29c-3p
- mmu-miR-9-5p
- mmu-miR-96-5p
- mmu-miR-425-5p
- mmu-miR-449a-5p
- mmu-miR-17-5p
- mmu-miR-223-3p
- mmu-miR-362-5p
- mmu-miR-297a-5p
- mmu-miR-34b-5p
- mmu-miR-19b-3p
- mmu-miR-218-5p
- mmu-miR-301b-3p
- mmu-miR-93-5p
- mmu-miR-7b-5p
- mmu-miR-142a-3p
- mmu-miR-340-5p
- mmu-miR-149-5p
